Organism: Homo sapiens
Source: miEAA, miRTarBase mature

microRNAs (13):
hsa-miR-1228-3p, hsa-miR-1827, hsa-miR-1910-3p, hsa-miR-2467-3p, hsa-miR-335-5p, hsa-miR-377-5p, hsa-miR-4257, hsa-miR-4537, hsa-miR-455-3p, hsa-miR-6086, hsa-miR-6499-3p, hsa-miR-6511a-5p, hsa-miR-6516-5p

microRNA set: SCN3B
